Organism: Homo sapiens
Source: Enrichr library Orphanet Augmented 2021
Set type: genes associated with a disease
Resource: http://www.orphadata.org/

Genes (101):
- APCS (amyloid P component, serum)
- HPR (haptoglobin-related protein)
- FGG (fibrinogen gamma chain)
- F11 (coagulation factor XI)
- HAO1 (hydroxyacid oxidase 1)
- HPD (4-hydroxyphenylpyruvate dioxygenase)
- APOA5 (apolipoprotein A5)
- KARS1P2 (lysyl-tRNA synthetase 1 pseudogene 2)
- ABCG8 (ATP binding cassette subfamily G member 8)
- APOA4 (apolipoprotein A4)
- SLC25A47 (solute carrier family 25 member 47)
- FABP1 (fatty acid binding protein 1)
- APOB (apolipoprotein B)
- CRP (C-reactive protein)
- FTCD (formimidoyltransferase cyclodeaminase)
- CREB3L3 (cAMP responsive element binding protein 3 like 3)
- APOA1 (apolipoprotein A1)
- F9 (coagulation factor IX)
- F13B (coagulation factor XIII B chain)
- OR10J6P (olfactory receptor family 10 subfamily J member 6 pseudogene)
- INHBC (inhibin subunit beta C)
- APOH (apolipoprotein H)
- PRODH2 (proline dehydrogenase 2)
- C8B (complement C8 beta chain)
- CPN1 (carboxypeptidase N subunit 1)
- MAT1A (methionine adenosyltransferase 1A)
- VTN (vitronectin)
- UGT2B4 (UDP glucuronosyltransferase family 2 member B4)
- SLC17A1 (solute carrier family 17 member 1)
- HGFAC (HGF activator)
- GC (GC vitamin D binding protein)
- APOC3 (apolipoprotein C3)
- CFHR2 (complement factor H related 2)
- RBP4 (retinol binding protein 4)
- PROC (protein C, inactivator of coagulation factors Va and VIIIa)
- BAAT (bile acid-CoA:amino acid N-acyltransferase)
- SERPINA11 (serpin family A member 11)
- PAH (phenylalanine hydroxylase)
- ACOT12 (acyl-CoA thioesterase 12)
- UROC1 (urocanate hydratase 1)
- AMBP (alpha-1-microglobulin/bikunin precursor)
- SERPINC1 (serpin family C member 1)
- FGA (fibrinogen alpha chain)
- SERPINF2 (serpin family F member 2)
- AKR1C4 (aldo-keto reductase family 1 member C4)
- UGT2B10 (UDP glucuronosyltransferase family 2 member B10)
- LBP (lipopolysaccharide binding protein)
- AKR1D1 (aldo-keto reductase family 1 member D1)
- CCND2P1 (cyclin D2 pseudogene 1)
- AGXT (alanine--glyoxylate aminotransferase)
- PON1 (paraoxonase 1)
- AFP (alpha fetoprotein)
- SULT2A1 (sulfotransferase family 2A member 1)
- SAA4 (serum amyloid A4, constitutive)
- SLC22A7 (solute carrier family 22 member 7)
- HAO2 (hydroxyacid oxidase 2)
- UGT2B27P (UDP glucuronosyltransferase family 2 member B27, pseudogene)
- FGB (fibrinogen beta chain)
- MBL2 (mannose binding lectin 2)
- SERPINA6 (serpin family A member 6)
- C8A (complement C8 alpha chain)
- NR0B2 (nuclear receptor subfamily 0 group B member 2)
- PLA2G12B (phospholipase A2 group XIIB)
- APOA2 (apolipoprotein A2)
- SLC2A2 (solute carrier family 2 member 2)
- SERPIND1 (serpin family D member 1)
- TTR (transthyretin)
- SERPINA7 (serpin family A member 7)
- ANGPTL8 (angiopoietin like 8)
- IGFBP1 (insulin like growth factor binding protein 1)
- TM4SF4 (transmembrane 4 L six family member 4)
- ITIH2 (inter-alpha-trypsin inhibitor heavy chain 2)
- SLC17A2 (solute carrier family 17 member 2)
- HPX (hemopexin)
- HABP2 (hyaluronan binding protein 2)
- F7 (coagulation factor VII)
- CPB2 (carboxypeptidase B2)
- KNG1 (kininogen 1)
- ALB (albumin)
- F2 (coagulation factor II, thrombin)
- OIT3 (oncoprotein induced transcript 3)
- TAT (tyrosine aminotransferase)
- NPC1L1 (NPC1 like intracellular cholesterol transporter 1)
- AHSG (alpha 2-HS glycoprotein)
- AFM (afamin)
- SMLR1 (small leucine rich protein 1)
- CFHR5 (complement factor H related 5)
- A1CF (APOBEC1 complementation factor)
- AGXT2 (alanine--glyoxylate aminotransferase 2)
- SERPINA4 (serpin family A member 4)
- NR1H4 (nuclear receptor subfamily 1 group H member 4)
- ITIH1 (inter-alpha-trypsin inhibitor heavy chain 1)
- SLCO1B1 (solute carrier organic anion transporter family member 1B1)
- TM4SF5 (transmembrane 4 L six family member 5)
- C3P1 (complement 3 precursor pseudogene)
- ORM1 (orosomucoid 1)
- ORM2 (orosomucoid 2)
- ITIH3 (inter-alpha-trypsin inhibitor heavy chain 3)
- FETUB (fetuin B)
- ANGPTL3 (angiopoietin like 3)
- FGL1 (fibrinogen like 1)

Gene list: Congenital factor II deficiency ORPHA:325
